radial glial cell differentiation
Homo sapiens, miEAA, miRPathDB GO Biological process mature

microRNAs (2):
hsa-miR-200c-3p hsa-miR-133b
